microRNA set: activation of protein kinase activity (GO:0032147)
Species: Mus musculus
Database: miEAA, GO Annotations indirect mature

microRNAs (97):
- mmu-miR-129-5p
- mmu-miR-23a-3p
- mmu-miR-301b-3p
- mmu-miR-3065-5p
- mmu-miR-207
- mmu-miR-340-5p
- mmu-miR-466a-5p
- mmu-miR-466d-3p
- mmu-miR-96-3p
- mmu-miR-381-3p
- mmu-miR-144-3p
- mmu-miR-17-5p
- mmu-miR-466e-3p
- mmu-miR-450b-3p
- mmu-miR-181a-5p
- mmu-miR-199a-5p
- mmu-miR-669f-3p
- mmu-miR-2136
- mmu-miR-223-3p
- mmu-miR-717
- mmu-miR-1960
- mmu-miR-149-5p
- mmu-miR-146a-5p
- mmu-miR-466d-5p
- mmu-miR-20a-5p
- mmu-miR-1894-5p
- mmu-miR-145a-5p
- mmu-miR-466f-3p
- mmu-miR-362-3p
- mmu-miR-152-3p
- mmu-miR-466l-5p
- mmu-miR-31-5p
- mmu-miR-5098
- mmu-miR-9-5p
- mmu-miR-758-3p
- mmu-miR-1192
- mmu-miR-148b-3p
- mmu-miR-677-5p
- mmu-miR-335-3p
- mmu-miR-3089-5p
- mmu-miR-324-3p
- mmu-miR-196a-5p
- mmu-miR-124-3p
- mmu-miR-1195
- mmu-miR-582-5p
- mmu-miR-362-5p
- mmu-miR-511-3p
- mmu-miR-16-5p
- mmu-miR-30e-5p
- mmu-miR-3100-5p
- mmu-let-7b-5p
- mmu-miR-106a-5p
- mmu-miR-297a-5p
- mmu-miR-23b-3p
- mmu-miR-146a-3p
- mmu-miR-539-3p
- mmu-miR-1903
- mmu-miR-24-3p
- mmu-miR-1954
- mmu-miR-466k
- mmu-miR-466a-3p
- mmu-miR-451a
- mmu-miR-499-5p
- mmu-miR-544-3p
- mmu-miR-329-3p
- mmu-miR-1187
- mmu-miR-7b-5p
- mmu-miR-3100-3p
- mmu-miR-20b-5p
- mmu-miR-467f
- mmu-miR-466p-5p
- mmu-miR-3097-3p
- mmu-miR-29b-3p
- mmu-miR-467g
- mmu-miR-26a-5p
- mmu-miR-17-3p
- mmu-miR-495-3p
- mmu-miR-15a-5p
- mmu-miR-126a-3p
- mmu-miR-141-3p
- mmu-miR-196b-5p
- mmu-miR-1264-3p
- mmu-miR-1198-5p
- mmu-miR-150-5p
- mmu-miR-466e-5p
- mmu-miR-466i-5p
- mmu-miR-503-5p
- mmu-miR-200a-3p
- mmu-miR-93-5p
- mmu-miR-466i-3p
- mmu-miR-148a-3p
- mmu-miR-297b-3p
- mmu-miR-425-5p
- mmu-miR-1199-5p
- mmu-miR-125a-5p
- mmu-miR-19b-3p
- mmu-miR-34b-5p
